Zfp791 (zinc finger protein 791)
Mus musculus, DoRothEA, low-confidence levels D and E

Confidence scale: A (highest, curated) to E (lowest, predicted from motifs or co-expression)

Confidence E, positive mode of regulation (361):
Adnp2, Tsr3, Ccnb1ip1, Rfx3, Zc3h7a, Ikzf5, Cenpc1, Asb3, Wdr33, Ppp6r3, Zfp326, Ccnt1, Prdm2, Ccdc66, Bin3, Osbp, Rnmt, Txlng, Mdm2, Arid4b, Napb, Phf3, Atosa, Tbc1d23, Tbc1d15,
Cwc25, Zfp369, Elf2, Tut4, Rapgef6, Psmd5, Slc33a1, Dcaf8, Nup58, Atxn7, Klhl24, Gatad2b, Mapk8, Ago3, Whamm, Setd5, Mysm1, Smn1, Pcf11, Wdr19, Ppp3r1, Mon1a, Zfp12, Xrn1, Bclaf1,
Atxn3, Tmem161b, Baz2a, Syce2, Kdm5a, Cwf19l1, Maskbp3, Ankrd13c, Ankrd28, Ctdspl2, Donson, Map4k5, Samd8, Cyld, Lman1, Phip, Nipbl, AI597479, Rasa2, Ubxn7, Gan, Ppm1b, Klhl28, Zfp128, Rc3h1,
Tnrc6b, Ccdc174, Slc30a7, Spata6, Elk4, Rab21, Zbtb25, Emsy, Rbm27, Uqcrq, Mbtd1, Tbp, Rbak, Snip1, Kat8, Senp6, Epm2aip1, Cep95, Suds3, Smurf2, Ankle2, Vamp4, Npat, Ppp4r3a, Ubr5,
Crbn, Nfib, Senp5, Senp2, Kdm6a, Fcho2, Atf2, Zcchc7, Akap10, Chd1, S100pbp, Zmym2, Fnbp4, Epb41l5, Map3k7, Avl9, Rpain, Rnf114, Ptar1, Dcun1d2, Piga, Sar1a, Mavs, 2410004B18Rik, Zfp654,
Psme4, Map3k2, Smad5, Wdr26, Pou2f1, Cnot9, N4bp2l2, Rnf19a, Rnf168, Sfmbt1, Abca5, Kmt2a, Braf, Hycc2, Rmp64, Zfy1, Dmtf1l, Zfp872, Ccnt2, Rubcn, Zfp800, C9orf72, Thoc2, Fgd4, Edem1,
Lsm8, Lrig2, Prpf4b, Sec22b, Gpatch8, Abhd18, Dcp2, Zfp78, Scaf4, Rufy2, Cbfb, Snhg4, Dennd4a, Aass, Fam199x, Fbxl20, Tyw5, Zfp383, Nsd3, Naa16, Mbd4, Jmy, Zkscan8, Ncoa3, Tent2,
Med28, Tlk2, Zbtb8a, Tpp2, Cacul1, Rbm39, Zcchc2, Tnks, Pikfyve, Otud7b, Phf20l1, Ankrd12, Kmt2e, Nfx1, Snx13, Rlf, Zdbf2, Rsbn1l, Prrc2c, Tmed4, Ccar1, Rif1, Tnks2, Haus6, Zfp292,
Smchd1, Ero1b, Gapvd1, Zkscan16, Oga, Nsrp1, Dnajb14, Zfp110, Hnrnph3, Capn7, Lin7c, Zfp397, Sec61a2, Aff4, Ppil4, Pik3c2a, Zmym5, Ndufb3, Dis3, Purb, Rufy3, Rora, Ankhd1, Maml1, Rlim,
Zbtb5, Angel2, Nup153, Ubr2, Zfp560, Rc3h2, Atg2b, Rab2b, Rbm25, Tacc1, Odr4, Smc5, Kansl1l, Gpatch2l, Usp15, Cep57, Bola3, Zfc3h1, Cnot2, Rbms3, Mdm4, Ndufa8, Trappc2, Atg12, Crebzf,
Zfp160, Brwd1, Ric1, Setx, Itsn2, Cnot6l, Rcor3, Zfp207, Prdx2, Wdr75, Nemf, Nktr, Dennd6a, Tsnax, Zfp507, Ddhd1, Fbxo3, Atrx, Zfp655, Zfp974, Fmr1, Arid4a, Ist1, Smad4, Riok3,
Washc4, Btaf1, Tmf1, Smarcb1, Usp49, Ube2w, Papolg, Mtpap, Usp47, Rbm33, Mosmo, Arid2, Lrch3, N4bp2l1, Dmtf1, Scaf11, Tapt1, Zfp451, Cog3, Fam221a, Yod1, Rb1cc1, Zcchc8, U2af1, Rsbn1,
Khdc4, Nphp3, Ccsap, Rsrc2, Ss18, Zkscan14, Ppig, Foxj3, Phf8, Mtr, Hnrnpa3, Marchf6, Zfp7, Srrm1, Tex10, Trappc6b, Bloc1s6, Uspl1, Mon2, Prpf38a, Tardbp, Rbsn, Nup43, Luc7l3, Ufm1,
Zfp516, Tada3, Zfp639, Vps54, Secisbp2, Srsf4, Rbbp6, Phf12, Kdm7a, Rps6kb1, Ark2n, Fem1b, Hnrnph1, Ythdc1, Rbm26, Tbrg1, Zfp420, Cflar, Zranb2, Phc3, Zfy2, Nub1, Ralgapa1, Ggnbp2, Gxylt1,
Srsf11, Hsf2, Kctd3, Dcaf5, Ss18l1, Chd2, Zbtb44, Rictor, Dcp1a, Mecp2, Med13l
